melanoblast
Danio rerio, FishEnrichr library Anatomy GeneRIF

Set type: genes linked to the term through PubMed papers that mention both

Genes (9):
trpm7, kita, mtrex, oca2, hdac1, gfpt1, mitfa, foxd3, pax3a
